Organism: Danio rerio
Source: Alliance of Genome Resources disease annotations
Evidence codes: IEA electronic annotation

Associated genes (2):
- mrtfaa (myocardin related transcription factor Aa): implicated via orthology, IEA based on MRTFA (Hsa)
- mrtfab (myocardin related transcription factor Ab): implicated via orthology, IEA based on MRTFA (Hsa)

Disease: immunodeficiency 66
A primary immunodeficiency disease characterized by onset in infancy of recurrent bacterial infections and defective immune cell migration and chemotaxis primarily in neutrophils although other cell types may also be affected that has material basis in homozygous or compound heterozygous mutation in the MKL1 gene on chromosome 22q13.1-q13.2.
Identifier: DOID:0111998
Synonyms: IMD66; MRTFA-RELATED CONDITION
Parent terms: is a autosomal recessive disease; is a primary immunodeficiency disease
